GOBP_NATURAL_KILLER_CELL_MEDIATED_IMMUNITY
Homo sapiens, MSigDB 2026.2.Hs, GO biological process

natural killer cell mediated immunity

Exact source: GO:0002228

Members (83):
ARL8B, RAET1L, ARRB2, TIGIT, KLRC4, RAET1E, ULBP2, LYST, HAVCR2, KLRB1, KIR3DL1, HLA-C, CORO1A, KIR2DL4, SLAMF7, HLA-G, IL12B, NFKBIZ, KLRC4-KLRK1, GZMB, IL12A, KLRK1, SH2D1B, NECTIN2, AP1G1,
CADM1, IL21, HLA-B, CLEC2A, HLA-A, TYROBP, CRK, RAET1G, CLEC12B, CD160, LILRB1, ULBP1, TUBB4B, CEBPG, HLA-F, RASGRP4, INPP5D, NKG7, KIF5B, B2M, KLRC3, PIK3C3, RASGRP1, LGALS9, MICA,
TGFB1, PIK3R1, PIK3CB, HLA-E, CEACAM1, GRB2, CRTAM, KLRD1, CD2, GSDMB, FCGR3A, SLAMF6, TUBB, CD226, PIK3R6, LEP, ULBP3, PVR, KLRC1, HCST, KLRC2, VAMP7, KLRF2, CALHM6, VAV1,
NCR3, PLEKHM2, CLNK, SERPINB4, NCR1, NECTIN4, LAMP1, SERPINB9
